Disease: acrodermatitis
Species: Homo sapiens
Database: Rat Genome Database disease ontology annotations
Description: A dermatitis that selectively affects the hands and feet.
Identifier: DOID:2722
Synonyms: acrodermatitides; Acrodermatitis Papulosa Infantum; Acropapulo Vesicular Syndrome; acropapulo-vesicular syndromes; childhood papular acrodermatitides; Childhood Papular Acrodermatitis
Parent terms: is a dermatitis; is a Skin Abnormalities
Child terms with annotated genes: acrodermatitis enteropathica (1)
Evidence codes: EXP inferred from experiment; IEP expression pattern; ISO sequence orthology

Genes annotated directly (5):
- CCL20 (C-C motif chemokine ligand 20): IEP PMID:17606602
- ITPR3 (inositol 1,4,5-trisphosphate receptor type 3): EXP from CTD PMID:27258892
- MKLN1 (muskelin 1): ISO from OMIA PMID:10563006
- PSMB9 (proteasome 20S subunit beta 9): EXP from CTD PMID:27258892
- SLC39A4 (solute carrier family 39 member 4): EXP from CTD PMID:16714095
